Organism: Candida albicans SC5314
Source: Gene Ontology annotations
Aspect: cellular component
Evidence codes: IBA biological aspect of ancestor

Genes annotated directly (1):
- PEP8: part of, IBA

GO term: retromer, cargo-selective complex
The trimeric subcomplex of the retromer, believed to be closely associated with the membrane. This trimeric complex is responsible for recognizing and binding to cargo molecules. The complex comprises three Vps proteins in both yeast and mammalian cells: Vps35p, Vps29p, and Vps26p in yeast, and VPS35, VPS29 and VPS26A or VPS26B in mammals.
Identifier: GO:0030906
Synonyms: cargo-selective retromer subcomplex; retromer complex, inner shell; retromer CSC; retromer, cargo recognition complex; retromer, CRC
Parent terms: is a membrane protein complex; part of retromer complex
